Organism: Homo sapiens
Source: GenCC gene-disease validity submissions

Genes (1):
- TRAF3 (TNF receptor associated factor 3): strong (autosomal dominant, PanelApp Australia) PMID:20832341 PMID:35960817

Disease: immunodeficiency 132A
Identifier: MONDO:0013920
